GO term: phospholipid biosynthetic process
Species: Macaca mulatta
Database: Gene Ontology annotations
Description: The chemical reactions and pathways resulting in the formation of a phospholipid, a lipid containing phosphoric acid as a mono- or diester.
Identifier: GO:0008654
Synonyms: phospholipid anabolism; phospholipid biosynthesis; phospholipid formation; phospholipid synthesis
Parent terms: is a phospholipid metabolic process; is a lipid biosynthetic process; is a organophosphate biosynthetic process
Child terms with annotated genes: dolichyl diphosphate biosynthetic process (2); sphinganine-1-phosphate biosynthetic process (1); sphingomyelin biosynthetic process (13); isopentenyl diphosphate biosynthetic process (6); geranylgeranyl diphosphate biosynthetic process (7); dolichyl monophosphate biosynthetic process (6); trans, trans-farnesyl diphosphate biosynthetic process (2); glycerophospholipid biosynthetic process (147); dimethylallyl diphosphate biosynthetic process (1); dolichol phosphate mannose biosynthetic process (2)
Aspect: biological process
Evidence codes: IEA electronic annotation

Genes annotated directly: involved in, IEA (17):
AGPAT1 AGPAT2 CDIPT CEPT1 CHPT1 CRLS1 FITM1 FLVCR1 GPAM GPAT3 ISYNA1 LPCAT1 MCM8 PIP5K1A PISD PLD6 SELENOI

Further genes annotated to more specific terms (164):
A0A1D5QBT1, A0A5F7ZPL9, A0A5F8A3Q1, ABCA8, ABHD4, ABHD5, ABHD8, APOA1, APOA2, ARV1, ATG14, BECN1, CDS1, CDS2, CERS1, CERS4, CERT1, CHKA, CHKB, CLN3, CWH43, DEGS1, DGKA, DGKB, DGKD,
DGKE, DGKG, DGKH, DGKI, DGKK, DGKQ, DGKZ, DHDDS, DOLK, DPM1, DPM2, EFR3B, ETNK1, ETNK2, FAR1, FDPS, FIG4, GGPS1, GPAT4, HDHD5, HMGCR, HMGCS1, HOGA1, HYCC1, HYCC2,
IDI1, IMPA1, IMPA2, INPP4A, INPP4B, INPP5D, INPP5F, INPPL1, IP6K1, IP6K2, IP6K3, ITPKA, ITPKB, ITPKC, KDSR, LCAT, LIPH, LIPI, LOC718510, LPCAT2, LPCAT3, MBOAT7, MPPE1, MTM1, MTMR1,
MTMR2, MTMR3, MTMR4, MTMR7, MVD, MVK, NUS1, OSBP, PCYT1A, PCYT1B, PCYT2, PEMT, PGAP2, PGAP3, PGAP4, PGS1, PI4K2A, PI4K2B, PI4KA, PI4KB, PIGA, PIGB, PIGC, PIGF, PIGG,
PIGH, PIGK, PIGL, PIGM, PIGN, PIGO, PIGP, PIGQ, PIGS, PIGU, PIGV, PIGW, PIGX, PIGZ, PIK3C2A, PIK3C2B, PIK3C2G, PIK3C3, PIK3CA, PIK3CB, PIK3CD, PIK3CG, PIK3R4, PIP4K2A, PIP4K2B,
PIP4K2C, PIP5K1B, PIP5K1C, PIP5KL1, PITPNM1, PITPNM2, PLA2G4A, PLCG2, PLD1, PLD2, PMVK, PNPLA3, PTDSS1, PTDSS2, PTPMT1, SACM1L, SGMS1, SGMS2, SLC44A1, SLC44A2, SLC44A3, SLC44A4, SLC44A5, SMG1, SPHK2,
SPTLC1, SPTLC2, SPTSSA, SRD5A3, SYNJ1, SYNJ2, TAMM41, TMEM150A, TMEM41A, TTC7A, TTC7B, UVRAG, VAC14, VAPA
